argininosuccinate lyase activity
Schizosaccharomyces pombe, Gene Ontology annotations

Catalysis of the reaction: N-(L-arginino)succinate = fumarate + L-arginine.

Identifier: GO:0004056
Parent terms: is a amidine-lyase activity
Aspect: molecular function
Evidence codes: IBA biological aspect of ancestor; IEA electronic annotation; IMP mutant phenotype

Genes annotated directly (2):
- arg41 (argininosuccinate lyase): enables, IEA; IBA
- arg7 (argininosuccinate lyase): enables, IMP PMID:1868575; IEA; IBA
